Organism: Homo sapiens
Source: Harmonizome dataset TargetScan Predicted Conserved microRNA Targets
Set type: microRNA
Association: target gene-microRNA associations predicted using conserved miRNA seed sequences
Measurement: association by computational motif search

Genes (14):
- ELAVL1 (ELAV like RNA binding protein 1)
- TPCN1 (two pore segment channel 1)
- PPP1R9B (protein phosphatase 1 regulatory subunit 9B)
- SSBP2 (single stranded DNA binding protein 2)
- BRSK1 (BR serine/threonine kinase 1)
- PIK3R2 (phosphoinositide-3-kinase regulatory subunit 2)
- NAV2 (neuron navigator 2)
- ZNF652 (zinc finger protein 652)
- CADM4 (cell adhesion molecule 4)
- CADM3 (cell adhesion molecule 3)
- RAB14 (RAB14, member RAS oncogene family)
- SYDE1 (synapse defective Rho GTPase activating protein 1)
- AKT2 (AKT serine/threonine kinase 2)
- BAZ2A (bromodomain adjacent to zinc finger domain 2A)

Gene set: hsa-miR-3678-5p
Link: http://www.targetscan.org/cgi-bin/targetscan/vert_70/targetscan.cgi?mirg=hsa-miR-3678-5p
